Set: PMC11625982-AJH-100-10-s001.pdf-19-ZNF721_ZNF721
Species: Homo sapiens
Database: Harmonizome dataset Rummagene Transcription Factor Associations 2026
Study: PMC11625982
Set type: transcription factor
Association: gene-transcription factor associations from automated text-mining of biomedical literature
Measurement: association by text-mining

Genes (80):
- ABCA1 (ATP binding cassette subfamily A member 1)
- ACAP1 (ArfGAP with coiled-coil, ankyrin repeat and PH domains 1)
- ASPM (assembly factor for spindle microtubules)
- B3GNT6 (UDP-GlcNAc:betaGal beta-1,3-N-acetylglucosaminyltransferase 6)
- BAZ1A (bromodomain adjacent to zinc finger domain 1A)
- BTG2 (BTG anti-proliferation factor 2)
- C9 (complement C9)
- CADPS2 (calcium dependent secretion activator 2)
- CDH24 (cadherin 24)
- CFTR (CF transmembrane conductance regulator)
- CUL4B (cullin 4B)
- CXCR5 (C-X-C motif chemokine receptor 5)
- DDX18 (DEAD-box helicase 18)
- DDX6 (DEAD-box helicase 6)
- DHRS12 (dehydrogenase/reductase 12)
- DMRT3 (doublesex and mab-3 related transcription factor 3)
- DYM (dymeclin)
- EBF1 (EBF transcription factor 1)
- ELK3 (ETS transcription factor ELK3)
- FSHR (follicle stimulating hormone receptor)
- GGN (gametogenetin)
- GNA13 (G protein subunit alpha 13)
- GRID2 (glutamate ionotropic receptor delta type subunit 2)
- HGS (hepatocyte growth factor-regulated tyrosine kinase substrate)
- HIGD1C (HIG1 hypoxia inducible domain family member 1C)
- IFNK (interferon kappa)
- IGLL5 (immunoglobulin lambda like polypeptide 5)
- ITGA7 (integrin subunit alpha 7)
- KANK1 (KN motif and ankyrin repeat domains 1)
- KCMF1 (potassium channel modulatory factor 1)
- KCNV2 (potassium voltage-gated channel modifier subfamily V member 2)
- KDM3A (lysine demethylase 3A)
- KDM3B (lysine demethylase 3B)
- KIF1B (kinesin family member 1B)
- KLHL6 (kelch like family member 6)
- KMT2D (lysine methyltransferase 2D)
- LAT (linker for activation of T cells)
- LTB (lymphotoxin beta)
- MALRD1 (MAM and LDL receptor class A domain containing 1)
- MAP3K5 (mitogen-activated protein kinase kinase kinase 5)
- MRPS35 (mitochondrial ribosomal protein S35)
- MUC3A (mucin 3A, cell surface associated)
- MYCBP2 (MYC binding protein 2)
- MYH8 (myosin heavy chain 8)
- NLRP6 (NLR family pyrin domain containing 6)
- OR8K3 (olfactory receptor family 8 subfamily K member 3 (gene/pseudogene))
- ORC1 (origin recognition complex subunit 1)
- PAX5 (paired box 5)
- PCLO (piccolo presynaptic cytomatrix protein)
- PGAP1 (post-GPI attachment to proteins inositol deacylase 1)
- PIEZO2 (piezo type mechanosensitive ion channel component 2)
- PIGG (phosphatidylinositol glycan anchor biosynthesis class G (EMM blood group))
- PITHD1 (PITH domain containing 1)
- PLCG2 (phospholipase C gamma 2)
- PLEKHM2 (pleckstrin homology and RUN domain containing M2)
- PPIB (peptidylprolyl isomerase B)
- PPIP5K1 (diphosphoinositol pentakisphosphate kinase 1)
- PRKCA (protein kinase C alpha)
- RBM48 (RNA binding motif protein 48)
- RESF1 (retroelement silencing factor 1)
- RUSF1 (RUS family member 1)
- SCN3A (sodium voltage-gated channel alpha subunit 3)
- SHROOM2 (shroom family member 2)
- SLC30A8 (solute carrier family 30 member 8)
- SLITRK1 (SLIT and NTRK like family member 1)
- SUCLG2 (succinate-CoA ligase GDP-forming subunit beta)
- SYNE1 (spectrin repeat containing nuclear envelope protein 1)
- TAS2R8 (taste 2 receptor member 8)
- TERT (telomerase reverse transcriptase)
- TIAM2 (TIAM Rac1 associated GEF 2)
- TMBIM6 (transmembrane BAX inhibitor motif containing 6)
- TTN (titin)
- UBA6 (ubiquitin like modifier activating enzyme 6)
- UPK3A (uroplakin 3A)
- WNK3 (WNK lysine deficient protein kinase 3)
- ZFYVE26 (zinc finger FYVE-type containing 26)
- ZNF257 (zinc finger protein 257)
- ZNF557 (zinc finger protein 557)
- ZNF714 (zinc finger protein 714)
- ZZEF1 (zinc finger ZZ-type and EF-hand domain containing 1)
